Set: kbtbd13
Species: Homo sapiens
Database: Harmonizome dataset GeneRIF Biological Term Annotations
Description: kelch repeat and BTB (POZ) domain containing 13. The gene belongs to a family of genes encoding proteins containing a BTB domain and several kelch repeats. The BTB domain functions as a protein-protein interaction module, which includes an ability to self-associate or to interact with non-BTB domain-containing proteins. The kelch motif typically occurs in groups of five to seven repeats, and has been found in proteins with diverse functions. Known functions of these family members include transcription regulation, ion channel tetramerization and gating, protein ubiquitination or degradation, and cytoskeleton regulation. The exact function of this family member has yet to be determined. [provided by RefSeq, Jun 2010] (NCBI Entrez Gene Database, 390594)
Set type: biological term
Association: gene-biological term associations from literature-supported statements describing functions of genes
Measurement: association by literature curation

Genes (2):
CUL3, KBTBD13
